# Cul2-RING ubiquitin ligase complex

Organism: Drosophila melanogaster
Source: Gene Ontology annotations
Aspect: cellular component
Evidence codes: IBA biological aspect of ancestor; IDA direct assay; IEA electronic annotation; IPI physical interaction; ISS sequence or structural similarity

A ubiquitin ligase complex in which a cullin from the Cul2 subfamily and a RING domain protein form the catalytic core; substrate specificity is conferred by an elongin-BC adaptor and a SOCS/BC box protein.

Genes annotated directly (11):
- CG12084 (uncharacterized protein): part of, IDA PMID:41115069; ISS; IBA; IEA
- CG43064 (uncharacterized protein): part of, IBA
- Cul2 (Cullin 2): part of, IPI PMID:11006129; IDA PMID:18698375; IPI with EloB, Roc1a, EloC, UniProtKB:Q9IJX4 PMID:30308158; IBA; 1 more
- Dora (Dorado): part of, IBA
- EloB (Elongin B): part of, IPI PMID:11006129; IPI with Roc1a, Cul2, EloC, UniProtKB:Q9IJX4 PMID:30308158; IBA
- EloC (Elongin C): part of, IPI PMID:11006129; IDA PMID:23102700; IPI with EloB, Roc1a, Cul2, UniProtKB:Q9IJX4 PMID:30308158
- m-cup (mann-cup): part of, ISS
- Pat1 (Protein interacting with APP tail-1): part of, IBA
- Roc1a (Regulator of cullins 1a): part of, IPI PMID:11006129; IDA PMID:15331761; IDA PMID:18698375; IPI with EloB, Cul2, EloC, UniProtKB:Q9IJX4 PMID:30308158; 1 more
- slim (scruin like at the midline): part of, IDA PMID:23102700
- Vhl (von Hippel-Lindau): part of, IPI PMID:11006129

Identifier: GO:0031462
Synonyms: CDL2 complex; CRL2 complex; cullin-RING ligase 2
Parent terms: is a cullin-RING ubiquitin ligase complex
